FKBP5 (Homo sapiens): relations recorded in MSigDB transcription factor motif sets

FKBP5 has its expression controlled by E2F1; E2F4; FOXO4; HNF4A; JUN; LEF1; LHX3; MAX; MYC; MYCN; NR2F2; RB1; SP1; TCF3; TFDP1; TFDP2; VSX1.